Organism: Homo sapiens
Source: ChEA3 tissue library, osteoblast
Content: genes co-expressed with the factor in samples of this tissue

Co-expressed genes (300):
AF011889.5, RNPC3, OGT, ZNF251, RGL4, NBPF12, TTC14, FNBP4, RBM5, ZKSCAN8, FAM13B, SPIN3, ACAD11, DCAF8, ZNF577, PTPRM, WDR11, SUPT7L, NPIPB4, UBN2, ZNF418, ZNF514, RP11-632K20.7, GON4L, RP4-800G7.2,
TP53INP1, ZNF528, CCDC146, AGO4, ZNF10, EZH1, SLC25A27, ZNF84, MPDZ, INPP4A, ATOSA, DNAH1, TEP1, ZFC3H1, MZF1, GOLM2, HECTD4, RCOR3, RP11-295P9.13, SH3YL1, ZNF846, SRSF11, TTBK2, SEC31B, ZNF655,
TBC1D3B, GLS, ZNF248, RNF103, PARP6, DCAF17, UBE2Q2P1, ZNF234, HERC2P9, ZNF83, N4BP2L2, AHSA2P, PPIEL, CSAD, CCNL2, RBM33, IFT80, GTF2I, ZNF160, RRAGB, CLIP4, STAG3, COLQ, ZMAT3, ADAMTS10,
RBM39, CATSPERE, DOP1A, OGA, GOLGA8B, ADD3, RP11-419C5.2, NRBP2, INTS3, KIAA1671, WDR27, KRIT1, RNF146, RABL2A, CCPG1, PKD2, ZKSCAN1, BCLAF3, VPS13A, TTLL3, DDX17, CREBZF, DMTF1, NFAT5, RP11-927P21.5,
PSEN1, IFITM10, RALGAPB, PJVK, HERC2P2, POMT1, POLI, FBN1, ZNF767P, ZFP90, FGF14, NKTR, MYSM1, ADCY6, STAG3L5P, NSD3, ZNF529, CYP2D6, UVSSA, RRN3P1, ERMARD, ZNF225, PEX1, NPHP3, ZBTB40,
SLC23A3, RP11-949J7.8, RP13-104F24.1, TP53BP1, PLGLB1, ZNF181, PIGG, RAB11FIP1P1, LRRC37A3, PNISR, WASH5P, FEM1B, POGZ, EP400P1, TARBP1, FHIP1B, NT5C2, PEAK1, TRIM4, LTB4R2, FYRD1, PRPF39, SAMD9L, ABCC5, RALGAPA1,
MAN2A2, ATP11B, KLC1, ZNF333, AMT, HYDIN2, CARF, HEG1, ZFP28, ZNF615, MKNK1, PFN1P2, RP11-848P1.9, SEL1L, SUN1, BTBD19, MON2, NHLRC3, PAN2, ZDHHC17, LRRC37A16P, RSRP1, TBC1D19, GPT, ZNF302,
AC024560.3, MAN2C1, TMPRSS9, GRAMD2B, TTC21A, GPBP1L1, ITIH4, CYP2E1, GTF2IP1, ERV3-1, ZMYM6, ZNF44, BMS1P1, ZNF841, MIA3, FCHSD2, EXOC6B, ZNF671, ZNF12, RBP5, GOLGA6L5P, CCDC39, CLCC1, IQSEC1, MEGF6,
LHX4, ANAPC4, KLHL36, FKBP9, ADAMTS13, AHCYL2, POLN, RUFY3, IL18BP, ITFG1, SGSM2, CD27, ZNF135, SCART1, KIAA0753, ABCA2, ZNF75D, TRAPPC11, CPD, PHKB, ZNF862, ITGBL1, ADAM17, IFFO1, GS1-124K5.10,
SESTD1, INHA, FAM8A1, DAPK1, BRD10, OVGP1, TMEM106B, SMG1P7, GATAD1, BBS2, CCDC180, SF3B1, SLC46A3, ITSN2, WSB1, WDR26, ARPC4-TTLL3, ACOX2, TUBGCP6, FBXW2, PPIP5K1, CICP14, CCNL1, TAF1, YTHDC2,
PCMTD2, ULK2, TRIM52, RP11-49C9.2, PKD1P6, USP35, CAPN7, NAPEPLD, STAG3L2, SERINC1, UBR4, QRICH2, DENND6B, RP11-295K3.1, ZNF761, PHYKPL, CTSO, LUM, ZNF117, TK2, ETFDH, RPL32P3, SS18, BTAF1, ZNF337,
PTPN21, DCAF5, HCN3, MED23, SERAC1, LTB4R, TUT4, TTC13, NBPF11, ZFP3, PRMT2, ZNF449, SERINC3, ALOX12, ZNF783, CTD-2623N2.3, RMDN2, FBXL17, KIAA0232, TSSK4, TBC1D3P5, NAALADL2, SAXO4, BBS1, RCBTB1

Transcription factor: ZNF224 (zinc finger protein 224)
